Organism: Homo sapiens
Source: Probes & Drugs

Targets (8):
- ADORA1 (adenosine A1 receptor): biochemical pActivity 5.3
- BAD (BCL2 associated agonist of cell death): biochemical pActivity 6.0
- BCL2 (BCL2 apoptosis regulator): inhibitor; biochemical pActivity 6.24; cellular pActivity 5.96; drug target
- BCL2A1 (BCL2 related protein A1): biochemical pActivity 6.11
- BCL2L1 (BCL2 like 1): inhibitor; biochemical pActivity 5.33; cellular pActivity 5.33
- BCL2L10 (BCL2 like 10): biochemical pActivity 6.0
- BCL2L2 (BCL2 like 2): biochemical pActivity 5.58
- MCL1 (MCL1 apoptosis regulator, BCL2 family member): inhibitor; biochemical pActivity 5.85; cellular pActivity 5.54

Compound: OBATOCLAX
